# PD170538

Organism: Homo sapiens
Source: Probes & Drugs

Targets (8):
- F2 (coagulation factor II, thrombin): cellular pActivity 5.2
- KLKB1 (kallikrein B1): cellular pActivity 6.1
- KLK14 (kallikrein related peptidase 14): cellular pActivity 4.6
- ELANE (elastase, neutrophil expressed): biochemical pActivity 4.6
- KLK8 (kallikrein related peptidase 8): cellular pActivity 5.0
- ST14 (ST14 transmembrane serine protease matriptase): biochemical pActivity 4.6
- KLK5 (kallikrein related peptidase 5): covalent; biochemical pActivity 7.9; cellular pActivity 7.9
- F10 (coagulation factor X): cellular pActivity 4.5
